# rna modification

Organism: Homo sapiens
Source: Harmonizome dataset GO Biological Process Annotations 2015
Set type: biological process

The covalent alteration of one or more nucleotides within an RNA molecule to produce an RNA molecule with a sequence that differs from that coded genetically. (Gene Ontology, GO_0009451)

Genes (96):
RPUSD1, TRMT13, ELP3, APOBEC2, METTL1, TRMT2A, THG1L, METTL2B, FBL, CTU1, MRM1, RPUSD4, ALKBH8, WDR4, DIMT1, PARN, OSGEP, CDKAL1, URM1, ADARB1, BCDIN3D, RPUSD2, MOCS3, DKC1, FTSJ3,
RPUSD3, NOP10, METTL14, OSGEPL1, TRMT2B, NSUN2, TRMT5, SAMTOR, METTL15, PUS3, DUS3L, MRM3, CTU2, NOP56, TGS1, TFB2M, TRMT10A, SSB, RNMT, A1CF, CMTR2, TRUB2, EMG1, PUS7L, DUS1L,
METTL16, AARS1, DUS4L, TRDMT1, QTRT2, CDK5RAP1, FTO, NSUN4, WTAP, TRMT1L, MTFMT, PUS1, METTL3, MEPCE, MRM2, APOBEC3F, TYW5, APOBEC1, METTL2A, ADAR, NHP2, METTL25B, HENMT1, NUDT16, NAF1,
PUS7, MTO1, ADAT2, TRMT61B, GAR1, TRMT61A, PUS10, ALKBH5, APOBEC3G, TRUB1, DUS2, PUSL1, QTRT1, TRMT1, GTPBP3, TARBP1, TFB1M, FTSJ1, NOP58, CMTR1, DNAJB11

Link: http://amigo.geneontology.org/amigo/term/GO:0009451
